Organism: Bos taurus
Source: Gene Ontology annotations
Aspect: molecular function
Evidence codes: EXP inferred from experiment; IBA biological aspect of ancestor; IDA direct assay; IEA electronic annotation

Genes annotated directly (2):
- PDP1: enables, EXP PMID:15554715; IDA PMID:6293549; EXP PMID:8396421; IDA PMID:9651365; 2 more
- PDP2: enables, IEA; IBA

GO term: [pyruvate dehydrogenase (acetyl-transferring)]-phosphatase activity
Catalysis of the reaction: O-phospho-L-seryl-[pyruvate dehydrogenase E1 alpha subunit] + H2O = L-seryl-[pyruvate dehydrogenase E1 alpha subunit] + phosphate.
Identifier: GO:0004741
Synonyms: [pyruvate dehydrogenase (lipoamide)] phosphatase activity; [pyruvate dehydrogenase (lipoamide)] phosphatase, intrinsic catalyst activity; pyruvate dehydrogenase (lipoamide) phosphatase activity
Parent terms: is a protein serine/threonine phosphatase activity
